Set: posttranscriptional regulation of gene expression (GO:0010608)
Species: Caenorhabditis elegans
Database: WormEnrichr library GO Biological Process GeneRIF
Set type: genes linked to the term through PubMed papers that mention both

Genes (15):
- daf-16 (Forkhead box protein O)
- daf-2 (Insulin-like receptor subunit beta;Protein kinase domain-containing protein;receptor protein-tyrosine kinase)
- dcap-1 (mRNA-decapping enzyme 1)
- dcap-2 (m7GpppN-mRNA hydrolase dcap-2)
- dcr-1 (Death-promoting deoxyribonuclease)
- dcs-1 (5'-(N(7)-methyl 5'-triphosphoguanosine)-;m7GpppX diphosphatase)
- ego-1 (RNA-directed RNA polymerase)
- gld-1 (Female germline-specific tumor suppressor gld-1)
- ifg-1 (MIF4G domain-containing protein)
- let-7 (ncRNA)
- mir-34 (ncRNA)
- ppw-1 (Piwi domain-containing protein)
- sea-1 (T-box transcription factor 18)
- syd-9 (Zinc finger protein syd-9)
- xol-1 (XO lethal protein 1)
